GO term: positive regulation of keratinocyte proliferation
Species: Macaca mulatta
Database: Gene Ontology annotations
Description: Any process that increases the rate, frequency or extent of keratinocyte proliferation. Keratinocyte proliferation is the multiplication or reproduction of keratinocytes, resulting in the expansion of a cell population.
Identifier: GO:0010838
Parent terms: is a regulation of keratinocyte proliferation; is a positive regulation of epithelial cell proliferation
Regulates: positively regulates keratinocyte proliferation
Aspect: biological process
Evidence codes: IEA electronic annotation

Genes annotated directly: involved in, IEA (10):
- EXTL3 (exostosin like glycosyltransferase 3)
- STXBP4 (syntaxin binding protein 4)
- CDH3 (cadherin 3)
- NOTCH2 (notch receptor 2)
- TGM1 (transglutaminase 1)
- LOC716890 (regenerating islet-derived protein 3-alpha)
- FGF7 (fibroblast growth factor 7)
- MDK (midkine)
- FGF10 (fibroblast growth factor 10)
- YAP1 (Yes1 associated transcriptional regulator)
